Signal amplification
Homo sapiens, miEAA, miRPathDB Reactome mature

microRNAs (6):
- hsa-miR-31-5p
- hsa-miR-6816-3p
- hsa-miR-1287-5p
- hsa-miR-8080
- hsa-miR-1-3p
- hsa-miR-3064-3p
